increased chondrocyte proliferation
Mus musculus, Mouse Genome Informatics, Mammalian Phenotype annotations of single-gene genotypes

increased amount of multiplication or reproduction of chondrocytes by cell division, resulting in the expansion of their population

Identifier: MP:0014100
Synonyms: increased cartilage cell proliferation; increased chondrocyte cell proliferation
Parent terms: is a increased cell proliferation; is a abnormal chondrocyte proliferation

Genes whose perturbation gives this phenotype (4):
- Col9a1 (collagen, type IX, alpha 1): Col9a1<tm1Jae>/Col9a1<tm1Jae> PMID:8197187
- Cant1 (calcium activated nucleotidase 1): Cant1<tm1.2Aros>/Cant1<tm1.2Aros> PMID:30439444
- Fgfr3 (fibroblast growth factor receptor 3): Fgfr3<tm4.1Cxd>/Fgfr3<+> PMID:10861287
- Spin4 (spindlin family, member 4): Spin4<em1Jbn>/Y PMID:36927955; Spin4<em2Jbn>/Y PMID:36927955
